Organism: Homo sapiens
Source: DisGeNET, all sources
Class: Disease or Syndrome

Score 0.3 or more (40):
- APP (amyloid beta precursor protein)
- EPO (erythropoietin)
- MAPT (microtubule associated protein tau)
- NGF (nerve growth factor)
- ATXN1 (ataxin 1)
- SNCA (synuclein alpha)
- SIRT1 (sirtuin 1)
- HMOX1 (heme oxygenase 1)
- PSEN1 (presenilin 1)
- PANK2 (pantothenate kinase 2)
- GDNF (glial cell derived neurotrophic factor)
- HCRT (hypocretin neuropeptide precursor)
- CRYAB (crystallin alpha B)
- IL6 (interleukin 6)
- GSTO1 (glutathione S-transferase omega 1)
- IDO1 (indoleamine 2,3-dioxygenase 1)
- TBCD (tubulin folding cofactor D)
- TTC19 (tetratricopeptide repeat domain 19)
- APOD (apolipoprotein D)
- GSTM1 (glutathione S-transferase mu 1)
- GSTM2 (glutathione S-transferase mu 2)
- SERPINA1 (serpin family A member 1)
- SELENOP (selenoprotein P)
- SOD2 (superoxide dismutase 2)
- FTH1 (ferritin heavy chain 1)
- GPX3 (glutathione peroxidase 3)
- GSR (glutathione-disulfide reductase)
- GSTM4 (glutathione S-transferase mu 4)
- GSTM5 (glutathione S-transferase mu 5)
- MGST1 (microsomal glutathione S-transferase 1)
- NGFR (nerve growth factor receptor)
- PKD2 (polycystin 2, transient receptor potential cation channel)
- SEPTIN5 (septin 5)
- SPTAN1 (spectrin alpha, non-erythrocytic 1)
- VIM (vimentin)
- PDE8B (phosphodiesterase 8B)
- KYNU (kynureninase)
- INA (internexin neuronal intermediate filament protein alpha)
- AGPAT3 (1-acylglycerol-3-phosphate O-acyltransferase 3)
- LRRK2 (leucine rich repeat kinase 2)

Score 0.1 to 0.3 (93):
CAT, FTL, AIMP1, CLEC16A, APLP2, NQO1, GOT2, ATG7, ACHE, ACTB, PARP1, ABCD1, APOE, AR, ATM, BCHE, BDNF, TSPO, CDK5, CLU, TPP1, CLN3, CSF2, FMR1, FXN,
MTOR, FUS, GABPA, GCG, GFAP, GRN, HTT, HFE, HSPA4, HSP90AA1, IGF1, IGFALS, IL1B, LAMC2, STMN1, LCN2, MAOB, ATXN3, NEFL, NFE2L2, NPC1, OPA1, P2RX7, PRKN, PIK3CA,
PIK3CB, PIK3CD, PIK3CG, PPARG, PTPA, PPT1, PRNP, ATXN2, ATXN7, SMN1, SMN2, SNCB, SNCG, SNRPN, SOD1, TGM2, TNF, TTR, UCHL1, VCP, VEGFA, PLA2G6, CDK5R1, SQSTM1, SNURF,
MFN2, HDAC6, DNM1L, OPTN, SIGMAR1, PPARGC1A, SIRT2, SETX, TARDBP, SACS, RMDN1, TREM2, RMDN3, SYBU, PINK1, NLRP3, RMDN2, C9orf72

Score below 0.1, mostly text-mined (1382):
ANG CP EIF2B1 GAPDH GBA1 GRIN2B GSK3B GTF2H1 HSF1 PIN1 REN TLR4 EIF2B4 EIF2B2 EIF2S2 KHDRBS1 TPPP NUP62 DCTN4 CASP3 CASP6 CTSD HRES1 MAOA S100B
TP53 TFEB ITM2B BACE1 TMEM106B TMED9 CNR2 CNTF CRMP1 CTNNB1 GLP1R MAPK1 MAPK8 PTBP1 SLC6A4 UTRN EPM2A DENR KEAP1 OGA PNPLA6 MGLL SIRT3 SRRM2 DAPK2
RBMS3 PNO1 NGB MAK16 AGER AKT1 ARSA CLN5 DYRK1A GALC ITPR1 LEP LY6E MPO NUCLEOLIN P4HB PREP PTGS2 SGSH SLC1A2 SLC6A3 TRPM2 ADIPOQ HDAC9 CHMP2B
HTRA2 DNAJC5 STH CHCHD10 ADAM10 CASP8 CHI3L1 CNR1 CST3 DCTN1 DNMT1 EPHB2 HMGB1 MTR NRGN PRKCG MAPK10 KLK6 REST SORT1 CX3CL1 SPP1 STAT3 TAC1 HSP90B2P
TTPA TXN UBB VDR TRPV1 WFS1 SUCLA2 KL EIF2AK3 PQBP1 STUB1 VPS13A ATP13A2 SMUG1 ABHD12 HSPB8 TRPM7 APTX TDP1 ANXA1 BCL2 CAMK4 CREBBP CSF1R CSTB
ACE DPP4 ATN1 EWSR1 FCN2 GCHFR HNRNPA1 HSPD1 DNAJB1 IL10 IL12A IREB2 MBP MNAT1 NPY ABCB1 PLA2G1B PLP1 PPARA PTEN SST SURF1 TLR2 UCP2 NR1H2
YWHAZ ELP1 SV2A TXNIP AFG3L2 PARK7 DKK1 KIF1B SARM1 DISC1 UBQLN2 ATL1 CLN6 SUGP1 HAMP CDCA5 MCIDAS MIR132 MIR29A UPK3B ABCA1 ACO2 ADCYAP1 ALDH2 ALOX5
APEX1 AQP4 ASPA ATF4 ATP7A KIF1A CACNA1A CASP1 CBS LYST CRH CRP CX3CR1 CYBB DECR1 DYNC1H1 DPYSL2 EIF4G2 FOLR1 FOLR2 GLB1 GPER1 GRIA2 NR3C1 GRM5
PDIA3 HDAC2 HEXA NRG1 HIF1A HNRNPA2B1 HOXD13 HSPA1A HSPB1 IAPP IFNG IL1A KCNC3 MEFV MFGE8 CD200 MSI1 MT-CO2 MTHFR NAGLU NOS3 PDYN PFN1 POLG PRKAA1
PRKAA2 PRKAB1 MAPK3 EIF2AK2 LGMN PSMD2 PTN PTPN1 REG1A RHO S100A1 CCL2 SI SPAST SPTBN2 TAT TBP TDO2 TGFB1 TYR TYROBP VIP MAP3K12 MANF TAF15
KMO RIPK1 HDAC3 APLN SYNJ1 MGAM SOCS3 PICK1 TECPR2 CFDP1 AHSA1 PDE10A WDR45 TMEM97 SGSM3 TBK1 GEMIN4 CHCHD2 HSPA14 MCOLN1 EPG5 MARK4 MUL1 SESN2 TTBK1
NIPA1 TAAR1 CBLL2 DNAJB1P1 MIR34A CDNF HNRNPA1P10 A2M AAVS1 ABL1 ACP3 ADM AGTR1 ALB ABCD2 ANPEP APC ASAH1 BRAF C5 C5AR1 CALB1 CAST CASP2 CASP9
CDC42 CETP CRK MAPK14 CUX1 CYP19A1 CYP27A1 DAG1 DAPK1 DBH DBN1 TIMM8A DHCR24 DIO2 DLG4 DNAH8 DRD2 EGFR CLN8 ERBB2 F2R PTK2B GH1 GIP GJA1
GLE1 GLUL GRIN1 HSD17B10 CFH HGF HK1 HMBS DNAJB2 HSPA1B HSPA5 HSPA9 IGF2 IL2 IL3 IL4 INSR RPSA LDLR LPL LRP1 MAS1 MDK MID1 MMP9
MMP14 MOG MT-ATP6 RNR2 NDUFA1 NEDD4 NEFH SLC11A2 NRTN NTRK2 P2RY2 PDC PDE4A PDE7A PLA2G4A PLCG2 PLG PON1 PRKCD MAP2K7 RELN PTPN11 RAC1 MOK RBM3
RGS10 ROS1 RRAS ATXN8OS CCL11 SGCG SGK1 SLC2A1 SLC6A2 SLC18A2 SNAP25 SOX3 SPTBN1 STIM1 TACR1 TERT TMSB4X TNFRSF1B TPO TYMS SUMO1 VDAC1 WNT1 CXCR4 AIMP2
ANP32A FZD4 BLZF1 BECN1 PEA15 MBTPS1 HAP1 AIFM1 SLC33A1 VAPB MSC GRAP2 ABCG2 SLC25A27 BAG3 MAD2L1BP SNCAIP DNAJB6 LRPPRC ABCA7 TUBB4A GPNMB NPC2 YME1L1 CYP46A1
STIP1 TMED10 RIPK3 PNKP EXOSC8 KDM1A ACSBG1 ZFYVE26 LPAR3 PADI4 PRDX5 RNF19A CLIC4 PARS2 POLDIP2 BSCL2 PHPT1 PYCARD UBQLN1 SEPSECS SLC25A38 OXR1 MTPAP VPS35 CISD1
RARS2 JPH3 NDRG2 ALS2 PRUNE1 LGR6 SLC52A2 NARS2 SPG11 SNX27 LINGO1 SLC25A46 MTDH MRGPRX3 MRGPRX4 GSTO2 CANT1 FAM168B CD200R1 GPR151 PDIK1L PLB1 OXER1 MLKL BRAT1
GPRC6A PCSK9 MRGPRX1 HEXD MIR107 MIR137 MIR183 VN1R17P GPR166P BDNF-AS SPOAN CCR2 MTCO2P12 NAT2 SERPINA3 ACADM ACOX1 ACP1 ACYP2 ADCYAP1R1 ADORA1 ADORA2A ADRA1A ADRA2B ADRB2
AHR AHSG AIF1 AK4 AKT2 ALOX12 ALOX15 ALPP AMD1 AMD1P2 AMPD2 ANK1 APAF1 APBB1 APLP1 APOA1 KLK3 AQP1 RHOA BMAL1 ATHS ATP5MC1 ATR AVP BAX
BCL2L1 BCL6 BCYRN1 BGN BLMH BLVRA BNIP3 BRCA2 BRS3 BTK CAPN5 C9 CAD CAPN2 CASP7 CASR CAV1 CAV2 CD14 CD33 SCARB2 CD38 CD40 CD40LG CD63
CD68 CDK1 CDK11B SEPTIN7 CDC27 CDH1 CDH15 CDK2 CDK6 CDK9 CDKN2A CDKN2D CEBPD CETN1 CFL2 CHAT CHD2 CHGA CHIT1 CHRM1 CHRNA4 CHRNA7 CISH CLK1 CCR5
COL11A2 COL17A1 COMT COX8A CPN1 CPOX ATF2 CRHR1 CRYAA CRYZ CSNK1D VCAN SLC25A10 CST6 CTBP2 CCN2 CTSB CTSK CTSZ CYP2B6 CYP2D7 CYP2D6 DARS1 DBI DDX3X
DES COCH DLST DMPK DOCK2 SLC26A3 DRD1 DUSP2 DUSP6 E2F1 EDN1 EDNRA EEF1A1 EGF EIF4E EIF4G1 ELANE ELAVL2 ELK1 MARK2 ENG ENO2 EPHA1 EPRS1 EREG
ERN1 ESR2 EZH2 F2RL1 F3 F5 F9 FAAH FABP3 BPTF FDPS FGF1 FGF9 FOXO1 FOXO3 FLNB FOLH1 FOS FOSB FPR2 AFF2 G6PD GAD1 GAP43 GBA1LP
KAT2A GFER GHRH CBLIF GIPR GLO1 GLRX GM2A GMFB CXCR3 GPR17 GPR18 MCHR1 GPR26 GPR42 GRK5 GRIK3 GRIN2D GRM2 GRM3 GRM4 GSN GSS GSTP1 GUSB
HBB HCLS1 HDAC1 HEXB UBE2K HK2 HLA-C HLA-G HMGA1 NR4A1 HPX AGFG1 HSPA6 HSPB2 HSP90AB1 HTR2A HTR2C ICAM1 IRF8 IDE IDH2 IFIT3 RBPJ IKBKB IL1RN
IL2RA IL2RB IL7R CXCL8 IL13 IL13RA1 IL15 IL17A IL18 INPPL1 IRF4 ISG20 ITGAM ITGB2 ITIH4 ITPR2 ITPR3 JUN JUNB JUND KCNB1 KCND3 KCNMA1 KCNN1 KIT
LGALS1 LGALS3 LIFR LIPC LMNB1 LMX1B LOX LPA NBR1 MARK1 MCL1 MDM2 MECP2 MAP3K5 KITLG MGST3 MIF MLF1 MAP3K11 KMT2A MMP1 MMP2 MPP1 MPST MPZ
MRC1 MSH2 MSN MSRA MST1 MT3 NUDT1 MTM1 MT-ND3 MT-ND5 MUTYH MYOC PPP1R12A NACA NAP1L2 NDN NDUFAB1 NDUFS8 NEK1 NF2 NFKB1 NNAT NME3 NQO2 NOS1
NOTCH1 NOTCH3 NOVA1 PNP NPPA NPY2R NTF3 NTRK1 NTS NR4A2 OGDH OGG1 OPRD1 OXT P2RX1 P2RX3 P2RX4 P2RX5 P2RY1 PAEP PRDX1 PAK1 PAK3 REG3A PAWR
PAX6 PCBP1 PCBP2 PCSK1 PDE2A PDE4D PDE9A PDK1 SERPINF1 PEX6 PFDN5 SLC25A3 PHEX PHF1 SERPINI1 PITX2 PLA2G2A PLA2G5 PLAT PLS3 PLXNA2 PML PMP22 PRRX1 SEPTIN4
POLD1 POU3F2 POU3F4 PPARD PPIA PPID PPP1CB PPP2CA PPP2R2B PPP5C PRKAR1B PRKCA PRKCB PRKD1 MAPK9 MAP2K5 PRL PROC HTRA1 PSD PSEN2 PSG5 PSMC1 PSMD1 PSMD8
PSMD12 PTK2 PTPN6 PTPN13 PTPRA QARS1 RAB1A RAN RAP1A RARB RARS1 RASA1 RASGRF1 RBBP6 OPN1LW RELA RENBP RNASE4 BRD2 RORC RPGR RPE RPS4X RPS6KB1 RPS25
RPS27A RREB1 RRM2 RXRA S100A6 S100A9 S100A10 SCN8A SCP2 SCT SRSF7 ITSN1 SH3GL3 SHH SKIL SLC5A2 SLC9A5 SLC18A1 SLC18A3 SLC20A2 SLPI SON SORL1 SOS1 SP100
SPARC SPG7 SPR SRF TRIM21 SSTR4 STAT1 STC1 ELOVL4 STX5 SULT1A3 SUPT4H1 SUPT5H SYK SYN1 SYT1 TAF1 TAF2 TAP1 CNTN2 TCF3 PRDX2 TEAD1 TMBIM6 TF
TFAM TFCP2 TFRC THBS1 THOP1 THY1 TIA1 TIMP1 TIMP2 TIMP3 TKT TLR1 TLR3 TNFRSF1A TNR TPP2 TPR TPT1 TRAF6 TRPC3 TRPC5 TSC1 TSC2 TUBA4A UBC
UBE2V1 UBE3A UCHL3 UNG VARS1 VEGFB VGF VRK2 VSNL1 WNT2 XBP1 XK XPNPEP1 YY1 SLC30A3 RAB7A BAG6 SLC39A7 TFPI2 ARHGEF5 NCOA4 AAAS CLLS2 GAN GDF5
TAM USP9X EPX TRRAP PICALM BAP1 NR0B2 SUPT3H OGT KHSRP AKR7A2 PRKRA USO1 EIF3A RNMT PABPC4 RAB11A ASAP2 NR1I2 SPHK1 SGPL1 MTMR2 ENDOU CACNA1G BSN
MBD2 HSPB3 KALRN F2RL3 SPAG9 USP14 P2RX6 SYNGR3 LPAR2 XPR1 NOG TSPOAP1 PIWIL1 GPR55 KLF4 SLIT2 PPIG PPT2 COX5A SELENOF CYP7B1 AIM2 SH3BP5 ROCK2 STXBP5L
GOSR1 TMEM59 PTGES CLOCK KIF20B RGS6 ISG15 HDAC4 LZTS3 SCRN1 DNAJC6 SETDB1 FIG4 RBM8A MVP NR1H4 NUP153 SLC12A6 KCNE3 ABCB6 PTPRU PPIF NAMPT CEBPZ ATP6AP2
GDF11 COQ7 RAMP2 DNAJA2 RTN3 AKR1A1 TFG KLF2 CACNG2 TUBA1B RACK1 CLEC10A NXF1 KAT5 NOP56 BATF SPTLC1 CXCL13 SCGN SH2B2 CXCR6 CTCF FARS2 PTGES3 ARPP19
CYSLTR1 CCL27 HPSE PGRMC1 MRPS30 RAB10 PAPOLA TCERG1 ERP29 CLP1 COPS5 IMMT ADAP1 CIT POLR3A CDC37 PSIP1 SLC2A6 PADI2 DDX19B PDAP1 TUSC2 NLRP1 RUFY3 SBNO2
MMRN1 P2RX2 RAB21 UNC13A KIF21B NMNAT2 MAST2 WWC1 AGTPBP1 MGRN1 DNAJC13 ZNF629 SIRT5 NCS1 KCNH4 SLC44A1 QPRT MACF1 SLC39A14 CABIN1 SEC14L2 CD2AP PRND HSPBP1 PLXNB2
GABARAPL1 FBXO7 QPCT ATXN10 POLR1A ATL3 SH2B1 ACOT11 ATRNL1 CHD5 GIGYF2 APPL1 PTPN22 FBXL5 HIBCH FGF20 GNL3 SLC17A5 RNF11 FETUB SIGLEC7 B3GAT1 BBC3 DKK3 AGO2
COQ2 TNFRSF21 PDLIM3 APEX2 HPGDS RABGEF1 PCLO REM1 OSTM1 FLVCR1 HIPK2 TMEM230 PADI1 PILRB NOP53 ERVW-1 DUOX2 ASAP1 HDGFL3 GMNN ADIPOR1 SDF4 NAGPA CRBN ABI3
VRK3 BFAR NRN1 DCDC2 IL23A TDP2 ATP6V1H CIAO2B RASD1 TPPP3 ATP8A2 PANK1 DUOX1 TLR9 TREM1 GDAP1 TERF2IP DNAJC10 ADPRS OCIAD1 TESC DARS2 SBNO1 NAT10 UBA6
SPTLC3 YOD1 FOXRED1 AMBRA1 PPP4R3A NAXD IFT122 ZNF415 PAG1 SELENOS HDAC8 ZNF253 PRMT8 SLC2A9 TMPRSS4 TWNK RETN SPHK2 ACKR3 PCBP4 SLC17A6 RPGRIP1 TIGAR THAP11 GJD2
AICDA ABHD6 SCYL1 BIRC6 MYORG ZNF512B NLN KIDINS220 TAOK1 SEMA6A CFAP97 STIM2 DPP10 SPG16 LSM2 SENP2 PROK2 NECAB1 SEMA4A SIL1 INF2 GORASP1 PDIA2 SMURF2 MTHFSD
PORCN BCL11B REEP1 WNK1 FUNDC2 LYNX1 COLEC11 METRN GGCT FA2H EFHD2 CCDC51 L2HGDH SLC8B1 ASRGL1 OPA3 ZNF436 GPRASP3 GDPD5 TXNDC5 RNF146 PPP1R1B MINDY4 VMA22 SYVN1
ABLIM2 PTPN5 PARP10 ORAI1 ADO DNAJC14 RPPH1 CHRFAM7A MCU LRSAM1 PLXNA4 MTG1 DNER TBCK FTMT OPN4 PRRT2 SLC46A1 SLC52A3 CYP2U1 CYGB GPRASP2 UHRF2 NXNL1 RAB39B
IP6K3 EXOSC6 BHLHE23 AHSA2P KCNH8 OCIAD2 PPARGC1B PIWIL4 PWAR1 TTBK2 ZNF569 MANEAL GAREM2 GPBAR1 SLC2A12 KCTD7 TOR1AIP2 AFG2A IDO2 ARX RLS1 PAOX UBR1 RTL3 FOLH1B
OARD1 FNDC5 SYT14 MFSD8 HSPA12A COPD NPAS4 NEAT1 LINC02914 PGP ZNF763 TMED10P1 TMEM119 NANOS3 PWAR4 GEN1 NDUFS7 PEDS1 PEDS1-UBE2V1 HES3 SCGB1D4 MIR144 MIR146A MIR155 MIR184
MIR200A MIR21 MIR25 MIR30B EEF2 TMEM41B XRCC6P5 SULT1A4 CISD2 CLN9 MIR504 LOC643387 SFTPA1 PARK12 MIR603 C20orf181 HBD ARHGAP31 AAA1 LINC01672 SLX1A-SULT1A3 ARMCX5-GPRASP2 P2RX5-TAX1BP3 GDNF-AS1 PGR-AS1
ATXN2-AS LOC102724652 SIRT1-AS H3P14 H3P7 H3P13 H3P17

Disease: Neurodegenerative Disorders
UMLS: C0524851
